# ribosomal large subunit assembly

Organism: Saccharomyces cerevisiae S288C
Source: Gene Ontology annotations
Aspect: biological process
Evidence codes: IBA biological aspect of ancestor; IDA direct assay; IEA electronic annotation; IGI genetic interaction; IMP mutant phenotype; IPI physical interaction; ISS sequence or structural similarity

The aggregation, arrangement and bonding together of constituent RNAs and proteins to form the large ribosomal subunit.

Genes annotated directly (40):
- RSA3 (Rsa3p): involved in, IMP PMID:15126390; IBA
- RPL11B (60S ribosomal protein uL5 RPL11B): involved in, IMP PMID:2277060
- RPL12A (60S ribosomal protein uL11 RPL12A): involved in, IMP PMID:9822666; IEA
- RSA1 (Rsa1p): involved in, IMP PMID:10567587
- MRM2 (21S rRNA (uridine2791-2'-O) methyltransferase): involved in, IBA
- HPM1 (protein-histidine N-methyltransferase): involved in, IMP PMID:24865971; IMP PMID:26826131
- DRS1 (putative ATP-dependent RNA helicase): involved in, IMP PMID:1454790
- NOP53 (Nop53p): involved in, ISS; IBA
- MAK21 (RNA-binding ribosome biosynthesis protein MAK21): involved in, IMP PMID:9786894
- IPI1 (Ipi1p): involved in, IMP PMID:15528184
- MRT4 (ribosome assembly factor MRT4): involved in, IEA
- POL5 (DNA-directed DNA polymerase): involved in, IDA PMID:31745560
- RPL40B (ubiquitin-60S ribosomal protein eL40 RPL40B fusion protein): involved in, IMP PMID:22995916; IEA
- REX4 (putative 3'-5' exonuclease): involved in, IGI with RRP5 PMID:12364601
- LSG1 (ribosome biogenesis GTPase LSG1): involved in, IMP PMID:20670889
- MAK11 (Mak11p): involved in, IGI with RLP24 PMID:17308036; IMP PMID:17308036; IPI with RLP24 PMID:17308036
- SSF2 (rRNA-binding ribosome biosynthesis protein): involved in, IMP PMID:11864606
- RSA4 (Rsa4p): involved in, IMP PMID:16221974; IBA
- RPP0 (60S ribosomal protein uL10 RPP0): involved in, IMP PMID:8195220
- IPI3 (chromatin-binding/pre-rRNA-processing protein IPI3): involved in, IMP PMID:15528184
- RPL6A (60S ribosomal protein eL6 RPL6A): involved in, IMP PMID:3282992; IEA
- YVH1 (tyrosine protein phosphatase YVH1): involved in, IMP PMID:19114459; IGI with MRT4 PMID:19797078; IMP PMID:19797078
- SQT1 (Sqt1p): involved in, IMP PMID:9271392
- RPF2 (rRNA-binding ribosome biosynthesis protein RPF2): involved in, IMP PMID:11864606; IEA
- RPL40A (ubiquitin-60S ribosomal protein eL40 RPL40A fusion protein): involved in, IMP PMID:22995916; IEA
- RPL5 (60S ribosomal protein uL18 RPL5): involved in, IMP PMID:8474444; IBA
- RIX1 (Rix1p): involved in, IMP PMID:15528184
- BRX1 (ribosome biogenesis protein BRX1): involved in, IMP PMID:11843177; IBA
- REA1 (AAA family ATPase midasin): involved in, IMP PMID:15528184; IEA; IBA
- RPL11A (60S ribosomal protein uL5 RPL11A): involved in, IMP PMID:2277060
- RPL6B (60S ribosomal protein eL6 RPL6B): involved in, IMP PMID:3282992; IEA
- RPL25 (60S ribosomal protein uL23 RPL25): involved in, IMP PMID:8028007
- RPL10 (60S ribosomal protein uL16 RPL10): involved in, IMP PMID:18824477; IMP PMID:9580698
- SPB4 (ATP-dependent RNA helicase SPB4): involved in, IMP PMID:21825077; IMP PMID:2408148
- RPL33A (60S ribosomal protein eL33 RPL33A): involved in, IMP PMID:17548477
- SSF1 (rRNA-binding ribosome biosynthesis protein): involved in, IMP PMID:11864606
- RPL12B (60S ribosomal protein uL11 RPL12B): involved in, IMP PMID:9822666; IEA
- RPL14A (60S ribosomal protein eL14 RPL14A): involved in, IMP PMID:29788267; IEA
- RPL3 (60S ribosomal protein uL3 RPL3): involved in, IMP PMID:3537704
- RPL14B (60S ribosomal protein eL14 RPL14B): involved in, IMP PMID:29788267; IEA

Further genes annotated to more specific terms (16):
DBP10 MAM33 MRH4 MRPL4 MTG1 MTG2 NCL1 NIP7 NOG1 NOP2 RLP24 RPL15A RPL15B RPL36A RPL36B TIF6

Identifier: GO:0000027
Parent terms: is a protein-RNA complex assembly; part of ribosome assembly; part of ribosomal large subunit biogenesis
Child terms with annotated genes: cytosolic large ribosomal subunit assembly (4); assembly of large subunit precursor of preribosome (8); mitochondrial large ribosomal subunit assembly (6)
